Organism: Homo sapiens
Source: DSigDB
Evidence: PubChem bioassay activity

Targets (1):
- CYP2D6 (cytochrome P450 family 2 subfamily D member 6 (gene/pseudogene)): Potency 6.3096 uM

Compound: diphenylpyraline
